occluding junction
Homo sapiens, Harmonizome dataset GO Cellular Component Annotations 2015

A cell-cell junction that seals cells together in an epithelium in a way that prevents even small molecules from leaking from one side of the sheet to the other. (Gene Ontology, GO_0070160)

Link: http://amigo.geneontology.org/amigo/term/GO:0070160
Set type: cellular component

Genes (110):
- ADCYAP1R1 (ADCYAP receptor type I)
- AMOT (angiomotin)
- AMOTL1 (angiomotin like 1)
- AMOTL2 (angiomotin like 2)
- ANK3 (ankyrin 3)
- AOC1 (amine oxidase copper containing 1)
- APC (APC regulator of Wnt signaling pathway)
- ARHGAP17 (Rho GTPase activating protein 17)
- ARHGEF2 (Rho/Rac guanine nucleotide exchange factor 2)
- ASH1L (ASH1 like histone lysine methyltransferase)
- CCDC85C (coiled-coil domain containing 85C)
- CCND1 (cyclin D1)
- CDH5 (cadherin 5)
- CDK4 (cyclin dependent kinase 4)
- CGN (cingulin)
- CGNL1 (cingulin like 1)
- CLDN1 (claudin 1)
- CLDN10 (claudin 10)
- CLDN11 (claudin 11)
- CLDN12 (claudin 12)
- CLDN14 (claudin 14)
- CLDN15 (claudin 15)
- CLDN16 (claudin 16)
- CLDN17 (claudin 17)
- CLDN18 (claudin 18)
- CLDN19 (claudin 19)
- CLDN2 (claudin 2)
- CLDN20 (claudin 20)
- CLDN22 (claudin 22)
- CLDN23 (claudin 23)
- CLDN24 (claudin 24)
- CLDN25 (claudin 25)
- CLDN3 (claudin 3)
- CLDN4 (claudin 4)
- CLDN5 (claudin 5)
- CLDN6 (claudin 6)
- CLDN7 (claudin 7)
- CLDN8 (claudin 8)
- CLDN9 (claudin 9)
- CLMP (CXADR like cell adhesion molecule)
- CRB3 (crumbs cell polarity complex component 3)
- CTNNB1 (catenin beta 1)
- CXADR (CXADR cell adhesion molecule)
- CYTH1 (cytohesin 1)
- DLG1 (discs large MAGUK scaffold protein 1)
- DLG3 (discs large MAGUK scaffold protein 3)
- ECT2 (epithelial cell transforming 2)
- EPCAM (epithelial cell adhesion molecule)
- ESAM (endothelial cell adhesion molecule)
- F11R (F11 receptor)
- FRMD4A (FERM domain containing 4A)
- FRMPD2 (FERM and PDZ domain containing 2)
- FZD5 (frizzled class receptor 5)
- IGSF5 (immunoglobulin superfamily member 5)
- JAM2 (junctional adhesion molecule 2)
- JAM3 (junctional adhesion molecule 3)
- JAML (junction adhesion molecule like)
- LIN7A (lin-7 cell polarity scaffold A)
- LIN7B (lin-7 cell polarity scaffold B)
- LIN7C (lin-7 cell polarity scaffold C)
- MAGI1 (membrane associated guanylate kinase, WW and PDZ domain containing 1)
- MAGI2 (membrane associated guanylate kinase, WW and PDZ domain containing 2)
- MAGI3 (membrane associated guanylate kinase, WW and PDZ domain containing 3)
- MARVELD2 (MARVEL domain containing 2)
- MARVELD3 (MARVEL domain containing 3)
- MICALL2 (MICAL like 2)
- MPDZ (multiple PDZ domain crumbs cell polarity complex component)
- MPP7 (MAGUK p55 scaffold protein 7)
- MTDH (metadherin)
- NHS (NHS actin remodeling regulator)
- NPHP1 (nephrocystin 1)
- NPHP4 (nephrocystin 4)
- OCLN (occludin)
- PALS1 (protein associated with LIN7 1, MAGUK p55 family member)
- PARD3 (par-3 family cell polarity regulator)
- PARD3B (par-3 family cell polarity regulator beta)
- PARD6A (par-6 family cell polarity regulator alpha)
- PARD6B (par-6 family cell polarity regulator beta)
- PARD6G (par-6 family cell polarity regulator gamma)
- PATJ (PATJ crumbs cell polarity complex component)
- PLXDC1 (plexin domain containing 1)
- PMP22 (peripheral myelin protein 22)
- POF1B (POF1B actin binding protein)
- POPDC1 (popeye domain cAMP effector 1)
- PRKCI (protein kinase C iota)
- PRKCZ (protein kinase C zeta)
- RAB13 (RAB13, member RAS oncogene family)
- RAP2B (RAP2B, member of RAS oncogene family)
- RAP2C (RAP2C, member of RAS oncogene family)
- RAPGEF2 (Rap guanine nucleotide exchange factor 2)
- RIGI (RNA sensor RIG-I)
- RPGRIP1L (RPGRIP1 like)
- SHROOM2 (shroom family member 2)
- STRN (striatin)
- SYMPK (symplekin scaffold protein)
- SYNPO (synaptopodin)
- TBCD (tubulin folding cofactor D)
- TGFBR1 (transforming growth factor beta receptor 1)
- TJAP1 (tight junction associated protein 1)
- TJP1 (tight junction protein 1)
- TJP2 (tight junction protein 2)
- TJP3 (tight junction protein 3)
- TMEM235 (transmembrane protein 235)
- TRAF4 (TNF receptor associated factor 4)
- UBN1 (ubinuclein 1)
- VAPA (VAMP associated protein A)
- VASP (vasodilator stimulated phosphoprotein)
- WNK3 (WNK lysine deficient protein kinase 3)
- WNK4 (WNK lysine deficient protein kinase 4)
- YBX3 (Y-box binding protein 3)
